Organism: Homo sapiens
Source: miEAA, GO Annotations indirect mature

microRNAs (1038):
hsa-miR-3163, hsa-miR-3689c, hsa-miR-181a-5p, hsa-miR-6809-3p, hsa-miR-93-5p, hsa-miR-6794-3p, hsa-miR-608, hsa-miR-4802-3p, hsa-miR-3672, hsa-miR-3943, hsa-miR-548j-5p, hsa-miR-548g-5p, hsa-miR-6514-3p, hsa-miR-301b-3p, hsa-miR-23a-3p, hsa-miR-27b-3p, hsa-miR-6840-3p, hsa-miR-4715-3p, hsa-miR-875-5p, hsa-miR-3201, hsa-miR-4688, hsa-miR-4476, hsa-miR-6769b-3p, hsa-miR-34a-5p, hsa-miR-597-3p,
hsa-miR-4441, hsa-miR-658, hsa-miR-548a-3p, hsa-miR-18b-5p, hsa-miR-134-5p, hsa-miR-1976, hsa-miR-99a-5p, hsa-miR-3074-5p, hsa-miR-663a, hsa-miR-1233-5p, hsa-miR-6775-5p, hsa-miR-6878-5p, hsa-miR-142-3p, hsa-miR-6809-5p, hsa-miR-4473, hsa-miR-4295, hsa-miR-6833-3p, hsa-miR-3654, hsa-miR-3934-5p, hsa-miR-6824-3p, hsa-miR-558, hsa-miR-3910, hsa-miR-513b-5p, hsa-miR-4536-5p, hsa-miR-4311,
hsa-miR-4797-5p, hsa-miR-6876-5p, hsa-miR-626, hsa-miR-122-5p, hsa-miR-491-5p, hsa-miR-3150b-3p, hsa-miR-650, hsa-miR-342-3p, hsa-miR-6891-3p, hsa-miR-4735-3p, hsa-miR-149-5p, hsa-miR-764, hsa-miR-6792-5p, hsa-miR-3928-3p, hsa-miR-525-5p, hsa-miR-1199-5p, hsa-miR-4703-3p, hsa-miR-30b-3p, hsa-miR-7154-5p, hsa-miR-4301, hsa-miR-224-3p, hsa-miR-7977, hsa-miR-301a-3p, hsa-miR-6749-3p, hsa-miR-4433a-3p,
hsa-miR-3646, hsa-miR-7844-5p, hsa-miR-548a-5p, hsa-miR-3183, hsa-miR-451a, hsa-miR-1227-3p, hsa-miR-6856-3p, hsa-miR-302d-3p, hsa-miR-5581-5p, hsa-miR-1251-3p, hsa-miR-3125, hsa-miR-1224-3p, hsa-miR-3182, hsa-miR-6740-3p, hsa-miR-6837-5p, hsa-miR-6769a-5p, hsa-let-7b-5p, hsa-miR-4652-5p, hsa-miR-6890-5p, hsa-miR-4468, hsa-miR-181c-5p, hsa-miR-5093, hsa-miR-4639-3p, hsa-miR-4270, hsa-miR-3612,
hsa-miR-4768-5p, hsa-miR-3140-3p, hsa-miR-519a-5p, hsa-miR-221-3p, hsa-miR-3126-5p, hsa-miR-7106-3p, hsa-miR-5100, hsa-miR-6513-5p, hsa-miR-203b-3p, hsa-miR-5011-3p, hsa-miR-5047, hsa-miR-555, hsa-miR-501-5p, hsa-miR-519d-3p, hsa-miR-4497, hsa-miR-887-5p, hsa-miR-184, hsa-miR-6768-5p, hsa-miR-194-5p, hsa-miR-494-3p, hsa-miR-3144-5p, hsa-miR-196a-5p, hsa-miR-4778-3p, hsa-miR-670-5p, hsa-miR-4666a-5p,
hsa-miR-107, hsa-miR-4733-5p, hsa-miR-4789-5p, hsa-miR-5189-5p, hsa-miR-302b-5p, hsa-miR-130a-3p, hsa-miR-191-5p, hsa-miR-15b-5p, hsa-miR-504-5p, hsa-miR-548f-5p, hsa-miR-661, hsa-miR-6758-5p, hsa-miR-7113-5p, hsa-miR-6734-3p, hsa-miR-636, hsa-miR-877-3p, hsa-miR-3117-5p, hsa-miR-22-3p, hsa-miR-4653-3p, hsa-miR-338-5p, hsa-miR-3682-5p, hsa-miR-374c-5p, hsa-miR-548bb-5p, hsa-miR-429, hsa-miR-365b-3p,
hsa-miR-6815-5p, hsa-miR-523-5p, hsa-miR-6821-3p, hsa-miR-299-3p, hsa-miR-4760-3p, hsa-miR-548e-5p, hsa-miR-6847-5p, hsa-let-7f-2-3p, hsa-miR-744-5p, hsa-miR-4654, hsa-miR-6789-5p, hsa-miR-520f-3p, hsa-miR-6756-3p, hsa-miR-144-3p, hsa-miR-4756-5p, hsa-miR-6510-5p, hsa-miR-5584-3p, hsa-miR-633, hsa-miR-625-3p, hsa-miR-3973, hsa-miR-6516-5p, hsa-miR-222-3p, hsa-miR-340-5p, hsa-miR-30b-5p, hsa-miR-548x-5p,
hsa-miR-3916, hsa-miR-192-3p, hsa-miR-6788-5p, hsa-miR-379-3p, hsa-miR-1277-5p, hsa-miR-122-3p, hsa-miR-6733-3p, hsa-miR-3121-3p, hsa-miR-126-5p, hsa-miR-6792-3p, hsa-miR-374b-3p, hsa-miR-124-3p, hsa-miR-6752-3p, hsa-miR-510-5p, hsa-miR-374a-3p, hsa-miR-384, hsa-miR-4291, hsa-miR-3662, hsa-let-7a-5p, hsa-miR-1261, hsa-miR-6873-5p, hsa-miR-5699-5p, hsa-miR-4454, hsa-miR-584-3p, hsa-miR-4789-3p,
hsa-miR-379-5p, hsa-miR-548av-5p, hsa-miR-6853-3p, hsa-miR-205-3p, hsa-miR-96-5p, hsa-miR-6860, hsa-miR-664b-3p, hsa-miR-767-5p, hsa-miR-7-5p, hsa-miR-377-3p, hsa-miR-4662a-5p, hsa-miR-518d-5p, hsa-miR-4290, hsa-miR-6789-3p, hsa-miR-320a-3p, hsa-miR-3689a-3p, hsa-miR-519c-5p, hsa-miR-3156-3p, hsa-miR-548i, hsa-miR-103a-3p, hsa-miR-8485, hsa-miR-583, hsa-miR-192-5p, hsa-miR-499b-3p, hsa-miR-3157-5p,
hsa-miR-1273h-5p, hsa-miR-4458, hsa-miR-4739, hsa-miR-328-3p, hsa-miR-4668-3p, hsa-miR-1295b-5p, hsa-miR-19b-3p, hsa-miR-519b-5p, hsa-miR-3690, hsa-miR-517-5p, hsa-miR-4428, hsa-miR-5010-5p, hsa-miR-382-5p, hsa-miR-19a-3p, hsa-miR-545-5p, hsa-miR-6875-5p, hsa-miR-4794, hsa-miR-4757-5p, hsa-miR-4487, hsa-miR-4638-3p, hsa-miR-548ah-5p, hsa-miR-4668-5p, hsa-miR-10a-5p, hsa-miR-4722-5p, hsa-miR-185-5p,
hsa-miR-3185, hsa-miR-590-3p, hsa-miR-6764-3p, hsa-miR-4796-3p, hsa-miR-378b, hsa-miR-500b-3p, hsa-miR-4666b, hsa-miR-5003-5p, hsa-miR-5591-5p, hsa-miR-153-5p, hsa-miR-548d-5p, hsa-miR-3974, hsa-miR-759, hsa-miR-4742-3p, hsa-miR-548l, hsa-miR-518c-3p, hsa-miR-6765-3p, hsa-miR-432-5p, hsa-miR-6755-3p, hsa-miR-6743-5p, hsa-miR-424-5p, hsa-miR-518b, hsa-miR-4677-3p, hsa-miR-6827-5p, hsa-miR-4714-5p,
hsa-miR-30c-5p, hsa-miR-507, hsa-miR-3120-3p, hsa-miR-4804-5p, hsa-miR-10b-5p, hsa-miR-125b-5p, hsa-miR-204-5p, hsa-miR-1256, hsa-miR-378d, hsa-miR-100-5p, hsa-miR-654-3p, hsa-miR-519a-3p, hsa-miR-23b-3p, hsa-miR-522-3p, hsa-miR-766-5p, hsa-miR-25-5p, hsa-miR-182-5p, hsa-miR-302e, hsa-miR-17-5p, hsa-miR-574-5p, hsa-miR-4671-3p, hsa-miR-372-3p, hsa-miR-215-3p, hsa-miR-126-3p, hsa-miR-1468-3p,
hsa-miR-1285-5p, hsa-miR-646, hsa-miR-520f-5p, hsa-miR-526a-5p, hsa-miR-3115, hsa-miR-769-5p, hsa-miR-1305, hsa-miR-3664-3p, hsa-miR-520b-3p, hsa-miR-7111-3p, hsa-miR-6811-3p, hsa-miR-4517, hsa-miR-1245b-3p, hsa-miR-367-3p, hsa-miR-6835-3p, hsa-miR-196b-5p, hsa-miR-3619-5p, hsa-miR-3674, hsa-miR-3158-5p, hsa-miR-7-2-3p, hsa-miR-302c-3p, hsa-miR-6780a-3p, hsa-miR-6866-3p, hsa-miR-452-3p, hsa-miR-133a-3p,
hsa-miR-637, hsa-miR-6798-5p, hsa-miR-378a-5p, hsa-miR-7856-5p, hsa-miR-4302, hsa-miR-148b-3p, hsa-miR-488-3p, hsa-miR-320c, hsa-miR-101-5p, hsa-miR-6810-5p, hsa-miR-208b-5p, hsa-miR-6873-3p, hsa-miR-6881-3p, hsa-miR-373-3p, hsa-miR-519c-3p, hsa-miR-2681-5p, hsa-miR-5682, hsa-miR-3151-5p, hsa-miR-3609, hsa-miR-383-5p, hsa-miR-3667-5p, hsa-miR-550a-3p, hsa-miR-5692a, hsa-miR-718, hsa-miR-4472,
hsa-miR-497-3p, hsa-miR-4773, hsa-miR-548b-5p, hsa-miR-377-5p, hsa-miR-6870-3p, hsa-miR-4435, hsa-miR-4769-5p, hsa-miR-4297, hsa-miR-302a-3p, hsa-miR-6081, hsa-miR-548as-5p, hsa-miR-6769b-5p, hsa-miR-6778-5p, hsa-miR-548ae-5p, hsa-miR-520c-3p, hsa-miR-4757-3p, hsa-miR-551b-5p, hsa-miR-128-3p, hsa-miR-16-1-3p, hsa-miR-4682, hsa-miR-25-3p, hsa-miR-200c-3p, hsa-miR-146a-5p, hsa-miR-4310, hsa-miR-519e-5p,
hsa-miR-3160-3p, hsa-miR-548az-3p, hsa-miR-4665-5p, hsa-miR-3202, hsa-miR-920, hsa-miR-2053, hsa-miR-3127-3p, hsa-miR-4254, hsa-miR-598-5p, hsa-miR-6083, hsa-miR-3682-3p, hsa-miR-1288-5p, hsa-miR-615-3p, hsa-miR-548aq-5p, hsa-miR-4648, hsa-miR-23c, hsa-miR-512-3p, hsa-miR-5696, hsa-miR-1229-3p, hsa-miR-942-5p, hsa-miR-125b-2-3p, hsa-miR-760, hsa-miR-378e, hsa-miR-455-3p, hsa-miR-4642,
hsa-miR-6859-5p, hsa-miR-1185-1-3p, hsa-miR-496, hsa-miR-92b-3p, hsa-miR-7109-5p, hsa-miR-4709-3p, hsa-miR-3929, hsa-miR-1299, hsa-miR-4303, hsa-miR-4530, hsa-miR-409-3p, hsa-miR-4525, hsa-miR-5008-5p, hsa-miR-6722-3p, hsa-miR-6871-3p, hsa-miR-106b-5p, hsa-miR-454-3p, hsa-miR-520h, hsa-miR-95-5p, hsa-miR-4724-5p, hsa-miR-27a-3p, hsa-miR-6768-3p, hsa-miR-29a-3p, hsa-miR-627-5p, hsa-miR-208a-5p,
hsa-miR-6778-3p, hsa-miR-488-5p, hsa-miR-520a-5p, hsa-miR-548w, hsa-miR-518c-5p, hsa-miR-4793-3p, hsa-miR-362-3p, hsa-miR-5590-5p, hsa-miR-30d-5p, hsa-miR-3655, hsa-miR-542-5p, hsa-miR-4277, hsa-miR-1972, hsa-miR-499a-3p, hsa-miR-210-3p, hsa-miR-4330, hsa-miR-6731-5p, hsa-miR-365a-3p, hsa-miR-4298, hsa-miR-520e-3p, hsa-miR-4484, hsa-miR-4653-5p, hsa-miR-652-3p, hsa-miR-6726-5p, hsa-miR-182-3p,
hsa-miR-548h-5p, hsa-miR-1323, hsa-miR-505-5p, hsa-miR-3658, hsa-miR-1307-3p, hsa-miR-143-3p, hsa-miR-4716-3p, hsa-miR-425-5p, hsa-miR-149-3p, hsa-miR-216b-3p, hsa-miR-26a-5p, hsa-miR-4657, hsa-miR-942-3p, hsa-miR-486-3p, hsa-miR-29b-1-5p, hsa-miR-548an, hsa-miR-4695-5p, hsa-miR-1275, hsa-miR-520d-5p, hsa-miR-371a-5p, hsa-miR-4489, hsa-miR-1180-5p, hsa-miR-889-3p, hsa-miR-4731-3p, hsa-miR-6742-5p,
hsa-miR-369-3p, hsa-miR-450a-1-3p, hsa-miR-455-5p, hsa-miR-18a-3p, hsa-miR-18a-5p, hsa-miR-3922-5p, hsa-miR-324-3p, hsa-miR-4534, hsa-miR-20a-5p, hsa-miR-202-3p, hsa-miR-518a-3p, hsa-miR-20b-5p, hsa-miR-145-5p, hsa-miR-6864-3p, hsa-miR-557, hsa-miR-559, hsa-miR-938, hsa-miR-8063, hsa-miR-6780a-5p, hsa-miR-548aw, hsa-miR-452-5p, hsa-miR-5698, hsa-miR-199a-5p, hsa-miR-7113-3p, hsa-miR-603,
hsa-miR-503-5p, hsa-miR-8054, hsa-miR-627-3p, hsa-miR-138-5p, hsa-miR-4670-5p, hsa-miR-4478, hsa-miR-5680, hsa-miR-3689b-3p, hsa-miR-223-5p, hsa-miR-4519, hsa-miR-4685-5p, hsa-miR-4645-5p, hsa-miR-4791, hsa-miR-4744, hsa-miR-644a, hsa-miR-103a-2-5p, hsa-miR-193b-3p, hsa-miR-524-5p, hsa-miR-3189-5p, hsa-miR-375-3p, hsa-miR-500a-5p, hsa-miR-3921, hsa-miR-5692c, hsa-miR-302b-3p, hsa-miR-326,
hsa-miR-129-5p, hsa-miR-6876-3p, hsa-miR-6504-3p, hsa-miR-410-3p, hsa-miR-5585-3p, hsa-miR-582-5p, hsa-miR-3614-3p, hsa-miR-6736-3p, hsa-miR-181b-5p, hsa-miR-3165, hsa-let-7e-5p, hsa-miR-655-3p, hsa-miR-1909-3p, hsa-miR-4689, hsa-miR-4761-5p, hsa-miR-15a-5p, hsa-miR-211-5p, hsa-miR-4708-3p, hsa-miR-4691-5p, hsa-miR-214-3p, hsa-miR-1-5p, hsa-miR-4711-3p, hsa-miR-30c-1-3p, hsa-miR-136-5p, hsa-miR-4753-5p,
hsa-miR-5697, hsa-miR-363-5p, hsa-miR-345-5p, hsa-miR-130b-3p, hsa-miR-4641, hsa-miR-590-5p, hsa-miR-5090, hsa-miR-106a-5p, hsa-miR-3122, hsa-miR-6751-3p, hsa-miR-5186, hsa-miR-8060, hsa-miR-223-3p, hsa-miR-522-5p, hsa-miR-139-5p, hsa-miR-183-3p, hsa-miR-187-3p, hsa-miR-6832-5p, hsa-miR-3159, hsa-miR-933, hsa-miR-378h, hsa-miR-6745, hsa-miR-148a-3p, hsa-miR-6729-3p, hsa-miR-6882-5p,
hsa-miR-3666, hsa-miR-8083, hsa-miR-6513-3p, hsa-miR-518d-3p, hsa-miR-5586-3p, hsa-miR-6770-3p, hsa-miR-205-5p, hsa-miR-4758-3p, hsa-miR-27a-5p, hsa-miR-509-3p, hsa-miR-5681a, hsa-miR-6755-5p, hsa-miR-5007-3p, hsa-miR-7515, hsa-miR-4732-5p, hsa-miR-130b-5p, hsa-miR-7151-3p, hsa-miR-3064-3p, hsa-miR-4659b-3p, hsa-miR-939-3p, hsa-miR-4524b-5p, hsa-miR-3133, hsa-miR-3149, hsa-miR-421, hsa-miR-6872-3p,
hsa-miR-6795-5p, hsa-miR-7110-3p, hsa-miR-4786-5p, hsa-miR-4714-3p, hsa-miR-3132, hsa-miR-4438, hsa-miR-29b-3p, hsa-miR-6727-3p, hsa-miR-6754-5p, hsa-miR-1296-5p, hsa-miR-4635, hsa-miR-485-3p, hsa-miR-6845-3p, hsa-miR-153-3p, hsa-miR-1915-3p, hsa-miR-183-5p, hsa-miR-4447, hsa-miR-5004-3p, hsa-miR-6756-5p, hsa-miR-6088, hsa-miR-4747-5p, hsa-miR-335-3p, hsa-miR-1285-3p, hsa-miR-4286, hsa-miR-198,
hsa-miR-1251-5p, hsa-miR-489-3p, hsa-miR-4719, hsa-miR-6886-3p, hsa-miR-6070, hsa-miR-194-3p, hsa-miR-4795-3p, hsa-miR-199b-5p, hsa-miR-548ar-3p, hsa-miR-4283, hsa-miR-3187-5p, hsa-miR-485-5p, hsa-miR-3200-5p, hsa-miR-362-5p, hsa-miR-548ab, hsa-miR-4735-5p, hsa-miR-3675-5p, hsa-miR-4500, hsa-miR-6885-5p, hsa-miR-4708-5p, hsa-miR-150-5p, hsa-miR-6865-5p, hsa-miR-548ak, hsa-miR-6849-3p, hsa-miR-21-5p,
hsa-miR-634, hsa-miR-6076, hsa-miR-3620-3p, hsa-miR-1912-3p, hsa-miR-567, hsa-miR-4524a-5p, hsa-miR-4753-3p, hsa-miR-1-3p, hsa-miR-26b-3p, hsa-miR-6893-3p, hsa-miR-7703, hsa-miR-3924, hsa-miR-493-5p, hsa-miR-4537, hsa-miR-495-3p, hsa-miR-4799-5p, hsa-miR-4775, hsa-miR-3680-3p, hsa-miR-511-3p, hsa-miR-34c-5p, hsa-miR-6782-3p, hsa-miR-670-3p, hsa-miR-4495, hsa-miR-370-3p, hsa-miR-4279,
hsa-miR-297, hsa-miR-526b-3p, hsa-miR-499b-5p, hsa-miR-6079, hsa-miR-4768-3p, hsa-miR-296-5p, hsa-miR-4710, hsa-miR-196a-3p, hsa-miR-624-5p, hsa-miR-5694, hsa-miR-4477b, hsa-miR-5011-5p, hsa-miR-520a-3p, hsa-miR-6090, hsa-miR-30a-5p, hsa-miR-2115-3p, hsa-miR-3667-3p, hsa-miR-625-5p, hsa-let-7g-5p, hsa-miR-5590-3p, hsa-miR-6730-5p, hsa-miR-6501-5p, hsa-miR-484, hsa-miR-7855-5p, hsa-miR-520g-3p,
hsa-miR-92a-3p, hsa-miR-4790-5p, hsa-miR-6798-3p, hsa-miR-1206, hsa-miR-6856-5p, hsa-miR-6806-5p, hsa-miR-24-3p, hsa-miR-330-3p, hsa-miR-6165, hsa-miR-3622a-3p, hsa-miR-4692, hsa-miR-6794-5p, hsa-miR-4467, hsa-miR-423-3p, hsa-miR-382-3p, hsa-miR-302c-5p, hsa-miR-6085, hsa-miR-1301-3p, hsa-miR-200b-3p, hsa-miR-519b-3p, hsa-miR-548au-5p, hsa-miR-548aj-5p, hsa-miR-4652-3p, hsa-miR-548e-3p, hsa-miR-6870-5p,
hsa-miR-101-3p, hsa-miR-5687, hsa-miR-548ar-5p, hsa-miR-216a-5p, hsa-miR-6779-5p, hsa-miR-6512-3p, hsa-miR-5688, hsa-miR-9-5p, hsa-miR-4650-5p, hsa-miR-197-3p, hsa-miR-1238-3p, hsa-miR-6744-3p, hsa-miR-6793-5p, hsa-miR-518f-3p, hsa-miR-3622b-3p, hsa-miR-6516-3p, hsa-miR-8085, hsa-miR-527, hsa-miR-6884-5p, hsa-miR-346, hsa-miR-548ad-5p, hsa-miR-548o-3p, hsa-miR-3121-5p, hsa-miR-548y, hsa-miR-744-3p,
hsa-miR-424-3p, hsa-miR-135b-3p, hsa-miR-4723-3p, hsa-miR-1827, hsa-miR-617, hsa-miR-4457, hsa-miR-4483, hsa-miR-6715b-5p, hsa-miR-188-5p, hsa-miR-4728-5p, hsa-miR-32-3p, hsa-miR-372-5p, hsa-miR-133a-5p, hsa-miR-6818-5p, hsa-miR-541-5p, hsa-miR-1278, hsa-miR-3177-5p, hsa-miR-4422, hsa-miR-186-5p, hsa-miR-548ap-5p, hsa-miR-185-3p, hsa-miR-181d-5p, hsa-miR-6838-5p, hsa-miR-6797-3p, hsa-miR-889-5p,
hsa-miR-125a-5p, hsa-miR-518a-5p, hsa-miR-4666a-3p, hsa-miR-552-5p, hsa-miR-17-3p, hsa-miR-4784, hsa-miR-5193, hsa-miR-3650, hsa-miR-6073, hsa-miR-500b-5p, hsa-miR-548o-5p, hsa-miR-1910-3p, hsa-miR-520d-3p, hsa-miR-137-3p, hsa-miR-656-3p, hsa-miR-6832-3p, hsa-miR-3671, hsa-miR-374b-5p, hsa-miR-411-5p, hsa-miR-3191-3p, hsa-miR-4262, hsa-miR-1228-5p, hsa-miR-6826-3p, hsa-miR-378f, hsa-miR-1297,
hsa-miR-6716-5p, hsa-miR-568, hsa-miR-939-5p, hsa-miR-5196-5p, hsa-miR-769-3p, hsa-miR-3175, hsa-miR-128-1-5p, hsa-miR-6847-3p, hsa-let-7c-5p, hsa-miR-378a-3p, hsa-miR-2861, hsa-miR-708-5p, hsa-miR-4747-3p, hsa-miR-298, hsa-miR-4465, hsa-miR-4776-3p, hsa-miR-6804-5p, hsa-miR-586, hsa-miR-6747-3p, hsa-miR-520c-5p, hsa-miR-1304-3p, hsa-miR-7845-5p, hsa-miR-4269, hsa-miR-3925-3p, hsa-miR-616-3p,
hsa-miR-6759-5p, hsa-miR-875-3p, hsa-miR-1911-3p, hsa-miR-32-5p, hsa-miR-34b-3p, hsa-miR-3908, hsa-miR-219a-2-3p, hsa-miR-4770, hsa-miR-219b-3p, hsa-miR-6799-5p, hsa-miR-190a-3p, hsa-miR-574-3p, hsa-miR-363-3p, hsa-miR-329-3p, hsa-miR-3622a-5p, hsa-miR-6507-5p, hsa-miR-490-5p, hsa-miR-200a-3p, hsa-miR-6077, hsa-miR-518e-5p, hsa-miR-3191-5p, hsa-miR-422a, hsa-miR-1244, hsa-miR-6766-5p, hsa-miR-613,
hsa-miR-6134, hsa-miR-146b-5p, hsa-miR-7847-3p, hsa-miR-1321, hsa-miR-4300, hsa-miR-423-5p, hsa-miR-532-3p, hsa-miR-766-3p, hsa-miR-548c-3p, hsa-miR-181c-3p, hsa-miR-873-5p, hsa-miR-3180-5p, hsa-miR-4491, hsa-miR-4493, hsa-miR-1238-5p, hsa-miR-335-5p, hsa-miR-3941, hsa-miR-5196-3p, hsa-miR-6813-5p, hsa-let-7f-5p, hsa-miR-579-3p, hsa-miR-2117, hsa-miR-3529-5p, hsa-miR-6720-5p, hsa-miR-498-5p,
hsa-miR-7978, hsa-miR-330-5p, hsa-miR-8082, hsa-miR-140-5p, hsa-miR-328-5p, hsa-miR-7106-5p, hsa-miR-4680-3p, hsa-miR-600, hsa-miR-548f-3p, hsa-miR-141-5p, hsa-miR-378c, hsa-miR-29c-3p, hsa-miR-135a-5p, hsa-miR-30e-5p, hsa-miR-6502-3p, hsa-miR-203a-3p, hsa-miR-3934-3p, hsa-miR-7157-5p, hsa-miR-4673, hsa-let-7a-2-3p, hsa-miR-548ay-5p, hsa-miR-3911, hsa-miR-152-3p, hsa-miR-6086, hsa-miR-4514,
hsa-miR-34b-5p, hsa-miR-133b, hsa-miR-4705, hsa-miR-3919, hsa-miR-142-5p, hsa-miR-451b, hsa-miR-218-5p, hsa-miR-765, hsa-miR-3913-5p, hsa-miR-4698, hsa-miR-105-5p, hsa-miR-6895-3p, hsa-miR-1252-3p, hsa-miR-508-5p, hsa-miR-6764-5p, hsa-miR-1302, hsa-miR-497-5p, hsa-miR-5683, hsa-miR-944, hsa-miR-605-5p, hsa-let-7d-5p, hsa-miR-6748-5p, hsa-miR-1229-5p, hsa-let-7g-3p, hsa-miR-548am-5p,
hsa-miR-5692b, hsa-miR-548ad-3p, hsa-miR-6825-5p, hsa-miR-4742-5p, hsa-miR-890, hsa-miR-651-3p, hsa-miR-155-5p, hsa-miR-1343-5p, hsa-miR-224-5p, hsa-miR-3606-5p, hsa-miR-6887-5p, hsa-miR-548m, hsa-miR-515-5p, hsa-miR-195-5p, hsa-miR-761, hsa-miR-378i, hsa-miR-219a-5p, hsa-miR-199a-3p, hsa-miR-4755-3p, hsa-miR-4723-5p, hsa-miR-4722-3p, hsa-miR-1276, hsa-miR-93-3p, hsa-miR-542-3p, hsa-miR-3134,
hsa-miR-548c-5p, hsa-miR-642a-5p, hsa-miR-302d-5p, hsa-miR-26b-5p, hsa-miR-1226-3p, hsa-miR-7111-5p, hsa-miR-675-5p, hsa-miR-2467-3p, hsa-miR-6883-5p, hsa-miR-6796-5p, hsa-miR-151a-3p, hsa-miR-4463, hsa-miR-4738-3p, hsa-miR-4699-3p, hsa-miR-6503-3p, hsa-miR-1260b, hsa-miR-214-5p, hsa-miR-624-3p, hsa-miR-660-3p, hsa-let-7i-5p, hsa-miR-4252, hsa-miR-6837-3p, hsa-miR-374a-5p, hsa-miR-6072, hsa-miR-576-5p,
hsa-miR-6511a-5p, hsa-miR-4801, hsa-miR-4793-5p, hsa-miR-605-3p, hsa-miR-9500, hsa-miR-3978, hsa-miR-924, hsa-miR-3688-3p, hsa-miR-1185-2-3p, hsa-miR-3925-5p, hsa-miR-7-1-3p, hsa-miR-4263, hsa-miR-1293, hsa-miR-206, hsa-miR-24-2-5p, hsa-miR-361-5p, hsa-miR-30c-2-3p, hsa-miR-548k, hsa-miR-6128, hsa-miR-152-5p, hsa-miR-4284, hsa-miR-33a-3p, hsa-miR-16-5p, hsa-miR-874-5p, hsa-miR-331-3p,
hsa-miR-98-5p, hsa-miR-4257, hsa-miR-4424, hsa-miR-4660, hsa-miR-3691-3p, hsa-miR-6817-3p, hsa-miR-612, hsa-miR-4524b-3p, hsa-miR-450b-5p, hsa-miR-130a-5p, hsa-miR-296-3p, hsa-miR-4679, hsa-miR-548at-5p, hsa-miR-4423-5p, hsa-miR-518f-5p, hsa-miR-6499-3p, hsa-miR-299-5p, hsa-miR-197-5p, hsa-miR-215-5p, hsa-miR-6126, hsa-miR-3622b-5p, hsa-miR-665, hsa-miR-147a, hsa-miR-4659a-3p, hsa-miR-556-5p,
hsa-miR-125a-3p, hsa-miR-7853-5p, hsa-miR-6785-5p, hsa-miR-520g-5p, hsa-miR-132-3p, hsa-miR-664a-5p, hsa-miR-6753-5p, hsa-miR-200c-5p, hsa-miR-6867-5p, hsa-miR-5582-3p, hsa-miR-5584-5p, hsa-miR-6864-5p, hsa-miR-7114-3p

microRNA set: positive regulation of peptidyl-serine phosphorylation (GO:0033138)
